# increased interleukin-12 secretion

Organism: Mus musculus (genes given as human orthologs)
Source: Harmonizome dataset MPO Gene-Phenotype Associations
Set type: phenotype
Association: gene-phenotype associations from phenotyping studies of knockout mice
Measurement: association by various assays depending on phenotype

increase in the production or release of a heterodimeric cytokine that plays a role in innate and adaptive immune responses; it is produced by dendritic cells, macrophages and a variety of other immune cells and plays a role in the stimulation of interferon-gamma production by T-cells and natural killer cells (Mammalian Phenotype Ontology, MP_0008663)

Genes (25):
STAT6, TRAFD1, DMD, SIRT7, NFKBID, TNFSF12, PILRB, ITGAX, SAMSN1, MAP4K1, PTPN2, MEFV, IFNG, PINK1, DUSP4, PTPN22, CD300LF, GPR34, MSR1, GRN, CCR1, AIRE, TNFRSF10A, CEBPB, TIPE2

Link: http://www.informatics.jax.org/searches/Phat.cgi?id=MP:0008663
